collagen metabolic process
Rattus norvegicus, Gene Ontology annotations

The chemical reactions and pathways involving collagen, any of a group of fibrous proteins of very high tensile strength that form the main component of connective tissue in animals. Collagen is highly enriched in glycine (some regions are 33% glycine) and proline, occurring predominantly as 3-hydroxyproline (about 20%).

Identifier: GO:0032963
Synonyms: collagen metabolism
Parent terms: is a metabolic process
Child terms with annotated genes: collagen catabolic process (32); collagen biosynthetic process (16)
Aspect: biological process
Evidence codes: IBA biological aspect of ancestor; IDA direct assay; IEA electronic annotation; IMP mutant phenotype; ISO sequence orthology; ISS sequence or structural similarity

Genes annotated directly (8):
- Gpr162 (G protein-coupled receptor 162): involved in, IBA
- Hif1a (hypoxia inducible factor 1 subunit alpha): involved in, ISO
- P3h1 (prolyl 3-hydroxylase 1): involved in, IEA; IBA
- P3h2 (prolyl 3-hydroxylase 2): involved in, IDA PMID:21757687; IEA; ISS; IBA; 1 more
- P3h3 (prolyl 3-hydroxylase 3): involved in, IEA
- Prkcd (protein kinase C, delta): involved in, IMP PMID:17728702
- Tgfbr3 (transforming growth factor beta receptor 3): involved in, ISO
- Tnxb (tenascin XB): involved in, IEA; ISO

Genes annotated directly: acts upstream of or within, ISO (13):
- Plod3 (procollagen-lysine, 2-oxoglutarate 5-dioxygenase 3)
- Col1a2 (collagen type I alpha 2 chain)
- Tns2 (tensin 2)
- Naglu (N-acetyl-alpha-glucosaminidase)
- C20h6orf89 (similar to human chromosome 6 open reading frame 89)
- Vipas39 (VPS33B interacting protein, apical-basolateral polarity regulator, spe-39 homolog)
- Antxr2 (ANTXR cell adhesion molecule 2)
- Vps33b (VPS33B, late endosome and lysosome associated)
- P2rx7 (purinergic receptor P2X 7)
- Fosl2 (FOS like 2, AP-1 transcription factor subunit)
- Id1 (inhibitor of DNA binding 1)
- Smpd3 (sphingomyelin phosphodiesterase 3)
- Col6a1 (collagen type VI alpha 1 chain)

Further genes annotated to more specific terms (45):
- Prss1 (serine protease 1)
- Plg (plasminogen)
- Mmp13 (matrix metallopeptidase 13)
- Arg1 (arginase 1)
- Mrc2 (mannose receptor, C type 2)
- Rcn3 (reticulocalbin 3)
- Mmp10 (matrix metallopeptidase 10)
- Abcg2 (ATP binding cassette subfamily G member 2)
- P3h4 (prolyl 3-hydroxylase family member 4)
- Col1a1 (collagen type I alpha 1 chain)
- Mmp15 (matrix metallopeptidase 15)
- Mmp28 (matrix metallopeptidase 28)
- Col5a1 (collagen type V alpha 1 chain)
- Mmp21 (matrix metallopeptidase 21)
- Tram2 (translocation associated membrane protein 2)
- Ctss (cathepsin S)
- Mmp16 (matrix metallopeptidase 16)
- Mmp1b (matrix metallopeptidase 1b (interstitial collagenase))
- Mmp27 (matrix metallopeptidase 27)
- Plod2 (procollagen lysine, 2-oxoglutarate 5-dioxygenase 2)
- Mmp11 (matrix metallopeptidase 11)
- Mmp23 (matrix metallopeptidase 23)
- Tmem131 (transmembrane protein 131)
- Mmp8 (matrix metallopeptidase 8)
- Trappc8 (trafficking protein particle complex subunit 8)
- Mmp20 (matrix metallopeptidase 20)
- Mmp2 (matrix metallopeptidase 2)
- Ctsk (cathepsin K)
- Mmp14 (matrix metallopeptidase 14)
- Mmp25 (matrix metallopeptidase 25)
- Mmp12 (matrix metallopeptidase 12)
- Prss2 (protease, serine, 2)
- Mmp9 (matrix metallopeptidase 9)
- Plod1 (procollagen-lysine, 2-oxoglutarate 5-dioxygenase 1)
- Serpinh1 (serpin family H member 1)
- Adamts3 (ADAM metallopeptidase with thrombospondin type 1, motif 3)
- Mmp3 (matrix metallopeptidase 3)
- Mmp24 (matrix metallopeptidase 24)
- Mmp17 (matrix metallopeptidase 17)
- Ctsb (cathepsin B)
- Retreg1 (reticulophagy regulator 1)
- Mmp7 (matrix metallopeptidase 7)
- Retreg3 (reticulophagy regulator family member 3)
- Ctsl (cathepsin L)
- Retreg2 (reticulophagy regulator family member 2)
